# NOTO (notochord homeobox)

Organism: Homo sapiens
Source: ChEA3 tissue library, upper GI
Content: genes co-expressed with the factor in samples of this tissue

Co-expressed genes (300):
RBMX SYS1-DBNDD2 AC009065.1 TRO RP11-701H24.9 RABGGTB ACP2 RPL23A CSKMT NOP56 BLTP3A SIAE TMEM107 NOP58 RP11-760D2.7 CCAR1 ARPC3P1 SCAND3 CDC5L RP11-231C18.3 CTC1 CCNL1 RP11-302B13.5 RPL7P9 COX7C
ATP5MC3 RPL17 KRT8P39 FZD4 ADCY9 H2BC21 SNHG32 TM2D1 OPN1SW TMC5 RP11-972K6.1 NDUFS7 RP5-1119A7.11 YME1L1P1 RP11-261C10.8 BDH2P1 ZNF75A DYNLL1P3 RP11-1217F2.9 AP000654.5 FKBP4P6 RP11-760D2.13 AGTR1 RP5-972B16.2 GNL3
AAK1 DNAJC19P9 RPL6P27 RPL21 CTAGE9 UBAP2 WBP1 DDX39B ASIP DGCR8 KCNG3 LIPJ IGHV3-13 ZNF429 RP11-347C12.3 PGAM4 F8 RPL5P1 RP11-849F2.10 RP11-887P2.3 RAB43P1 CTD-2192J16.24 HES7 MAP2K4 NEDD8-MDP1
CDS2 MTRNR2L4 EIF4A2 RANBP1 ZNF570 BANF1P3 PIK3R3 FCGR2A TAF1D TEX101 TPI1P1 NOCT DKC1 UBAP2L CHIA EEF1A1P5 COX20P1 RP11-64B16.2 RP11-320L11.2 C4B_2 YWHAZP3 INSRR DPY19L1P2 HOXB4 RACK1
C19orf48P ANO2 RP11-544O24.2 MTND4P12 PNRC2P1 RP11-162P23.2 ODAPH RPL18A ZNF322P1 MUS81 MRPS12 CLCN5 PLAAT5 MTCO3P22 CPM DUSP15 FSD2 RPL21P5 INMT NOP53 KLHL36 KRT18P4 JKAMP RPL4P5 CDON
MRC1 RP11-540D14.8 CLEC4G RPS8 PTPRJ SUDS3P1 DPP9 PCDHGC5 KCTD19 PDCD6IPP1 VMP1 FBXL14 KCNAB1 USP44 CA5B CMA1 TBXA2R RP11-6B6.3 RP11-514O12.4 SPATA25 SETDB1 ACP5 HRCT1 NPM1P14 RP5-877J2.1
FEM1B TNFSF13B TEX11 CSNK2A3 AC005534.6 PCDH11Y RP4-725G10.3 CTD-3138B18.4 SLC1A7 PROS2P PPP1R14D AGAP7P POFUT4 TLDC2 KL RPS10P3 AC007318.5 PGGT1BP1 RP11-26H16.4 RPL7P1 CTD-2015B23.2 TNFSF12-TNFSF13 PLPP7 C19orf44 GNPTAB
RP4-781L3.1 ANKRD26P4 WASH6P NICN1 RP11-501C14.9 MPP4 CPNE9 TGM7 CASZ1 LPAR4 AOX1 NPIPB8 AC007325.3 AC023491.1 BAGE2 EEF1GP1 KLF7 TAPBP MTND4LP30 PHB2 C3orf70 MAP4K2 FAM227B RP3-354N19.3 BMPR1AP1
RPSA NLRP6 RP11-534L20.4 SLC35E3 SHF PTPRB TAS1R1 SCARA5 HNRNPKP2 RP4-701O16.5 FAM20A LSMEM2 FZD9 MAPK9 BBC3 TMEM170B CCL28 GRIA3 SLIT3 TRPV4 AC010886.2 RPSAP6 ANAPC16 ZNF517 RPTN
MROH7-TTC4 NXPH3 RPL32 RBSN PNPLA6 ANKRD13A MT1JP C3 VDAC1P4 HOMER2 PKP4 IKZF3 BMS1P8 TUBBP2 NRROS ZNF319 SLC25A42 STS LRRC2 RP11-548K23.11 SNHG33 ARHGEF37 EEF1A1P11 MED23 LACTB2
PKHD1L1 TPK1 TMSB4Y MASP2 RPL13A CTD-2554C21.1 AC005094.2 RPL3 MS4A6A POM121B GALNT15 MYH7B FBXO31 GP5 NANS CTD-2547L16.3 CLIC4P1 CCDC158 AC090498.1 RP11-347H15.2 CTD-3105H18.16 SEPTIN14 SLC43A3 PTGR2 NAAA
HERC2P10 LILRA4 DNM1P47 SGK1 LRRC19 GADD45B TBXAS1 RP11-163E9.1 RP11-345J4.3 MAGED4 CABP4 AL354828.1 ATP5MK SOX18 SYNE3 SGSH C9orf153 PPP1R37 TMEM87B ADGRA3 RPS6P20 SLC9B1 PTGIS AC018463.5 VMAC
